Gene list: MP_INTRAVENTRICULAR_HEMORRHAGE
Species: Mus musculus
Database: MSigDB 2026.2.Mm, Mammalian Phenotype Ontology
Description: bleeding into the brain ventricles
Exact source: MP:0001917

Members (19):
Adgra2, Anxa7, Birc6, Braf, Cbfb, Cfap54, E2f5, Fli1, Jam3, Kif27, Llgl1, Nme5, Psen1, Rala, Runx1, Trp53bp2, Trp73, Ube4b, Ulk4
